Phenotype: Triangular shaped distal phalanx of the thumb
Species: Homo sapiens
Database: Human Phenotype Ontology gene annotations
Description: Triangular shaped distal phalanx of the thumb. A triangular or so called delta shaped phalanx is a typical result after a bracket epiphysis of the affected phalanx.
Identifier: HP:0009648
Synonyms: Triangular shaped outermost bone of the thumb
Parent terms: is a Abnormality of the distal phalanx of the thumb; is a Triangular shaped thumb phalanx; is a Triangular shaped distal phalanges of the hand

Genes with this phenotype in their diseases (1):
- KCNH1 (potassium voltage-gated channel subfamily H member 1): Temple-Baraitser syndrome (ORPHA:420561, occasional)
